# Cortolone-3-glucuronide

Organism: Homo sapiens
Source: Harmonizome dataset HMDB Metabolites of Enzymes
Set type: metabolite
Association: protein-metabolite associations by manual literature curation
Measurement: association by literature curation

Genes (18):
- GUSB (glucuronidase beta)
- UGT1A1 (UDP glucuronosyltransferase family 1 member A1)
- UGT1A10 (UDP glucuronosyltransferase family 1 member A10)
- UGT1A3 (UDP glucuronosyltransferase family 1 member A3)
- UGT1A4 (UDP glucuronosyltransferase family 1 member A4)
- UGT1A5 (UDP glucuronosyltransferase family 1 member A5)
- UGT1A6 (UDP glucuronosyltransferase family 1 member A6)
- UGT1A7 (UDP glucuronosyltransferase family 1 member A7)
- UGT1A8 (UDP glucuronosyltransferase family 1 member A8)
- UGT1A9 (UDP glucuronosyltransferase family 1 member A9)
- UGT2A1 (UDP glucuronosyltransferase family 2 member A1 complex locus)
- UGT2A3 (UDP glucuronosyltransferase family 2 member A3)
- UGT2B11 (UDP glucuronosyltransferase family 2 member B11)
- UGT2B15 (UDP glucuronosyltransferase family 2 member B15)
- UGT2B17 (UDP glucuronosyltransferase family 2 member B17)
- UGT2B28 (UDP glucuronosyltransferase family 2 member B28)
- UGT2B4 (UDP glucuronosyltransferase family 2 member B4)
- UGT2B7 (UDP glucuronosyltransferase family 2 member B7)

Link: http://www.hmdb.ca/metabolites/HMDB10320
